Kinase: FGFR3 (fibroblast growth factor receptor 3)
Species: Homo sapiens
Database: KEA3, ARCHS4.coexp library
Content: genes co-expressed with the kinase across public RNA-seq samples

Co-expressed genes (300):
TUBB4A, SRCIN1, ENHO, PRODH, ALDH4A1, MTSS2, CAMSAP3, DNAJB2, LRRC4B, TMEM278, KCNH3, RAB11FIP3, LYNX1, LRP4, PLXNB1, APOB, SREBF1, PPFIA3, SOX9, NGEF, FAIM2, NYAP1, PHYHIP, KCTD17, NDRG4,
COBL, FGFR4, TP53INP2, PC, RASD2, BRSK1, MAP1A, CDC42BPG, PCYT2, TMEM94, PIP5K1C, CRTC1, KIF5A, IQSEC3, HPCA, ITIH2, COL27A1, SYNGAP1, JPH4, SCRIB, SHC2, HIPK2, DVL1, APC2, RAP1GAP,
SEPTIN8, SCAMP5, MGAT3, SNCB, ABCA2, ARF3, VWA1, PNMA8B, DUSP8, ENTPD2, ITM2C, BCAM, HCN2, MAPRE3, CLSTN1, RAPGEF4, KCNJ4, MAPK8IP2, STMN3, ZNF358, CDC42EP4, PSD2, LLGL1, NACC2, ADGRB2,
GABBR1, GNAO1, CHST1, MINK1, MGAT5B, AGAP1, PKP1, MST1P2, IGF2, ULK1, CADM3, NECTIN1, SLC22A23, TPPP, PCDH1, CALML5, CDC42BPB, RAPGEFL1, SPARCL1, CTXN1, KLF5, TNK2, FBXL19, DTX4, ATN1,
SH3GLB2, HDAC11, ARHGAP23, BTBD2, IGLC3, PACSIN1, NLGN2, KCNQ2, ADGRB1, CASKIN2, ABAT, JUP, PKD1, HRH3, DAB2IP, GDF1, PITPNM3, GPT2, KIF1A, THRA, PDE1B, PKP3, LMTK1, CPLX1, CLIP3,
ZNF512B, EPB41L1, TNPO2, HPCAL4, HIP1R, SERPINA12, IGSF8, TOM1L2, CACNG7, ARHGAP32, ARHGEF4, SPTAN1, MYRF, PLCH2, ASPNAT, DYNLL2, IQSEC2, FASN, RTKN, LRP3, DDN, CAMK2B, PIANP, NHSL3, ATP1B2,
MAPK8IP1, PTPRF, SBF1, CASKIN1, CELSR2, TMEM132A, BRSK2, IGLV1-47, B3GAT1, BCR, GLUD1, AGAP2, LAMA5, CALM3, PPP2R2C, OLFM2, PRKCG, PTPN5, UNC5A, ATP13A2, TAOK2, MAPK8IP3, GLUL, SREBF2, SYNDIG1L,
BPIFB2, ERBB3, HR, PLXNB3, PDZD4, CDK18, CAMK2A, AGT, B4GALNT4, PAQR6, AQP4, ZC3H7B, LY6D, CA11, LMTK3, PALM, SERPINF2, MAPK4, MTURN, CADM4, ABR, PNCK, GDI1, PTPRU, DNM1,
ADCY5, SMIM10L2A, FBXO41, PPP1R1B, ADGRL1, PSD, RIMS4, FBXL16, SOWAHA, NDRG2, BAIAP2, RAB11FIP4, PDXP, PLCG1, KLC2, LGI4, PLEKHB1, DGCR2, GPRC5B, GIT1, NCDN, NOTUM, CERS1, DLGAP3, TEF,
KCNJ10, ATXN7L3, BCL2L2, PRKAR1B, FGF1, KNDC1, IGLV1-44, MEGF8, CEP170B, ATP1A2, TAFA5, SEMA4G, JPH3, CTNND2, DDR1, NRXN2, FBXO2, NCS1, DAAM2, GRIN2C, KCNJ9, GRIN1, TMEM151B, TRIM29, CPLX2,
CHRM4, GNG7, APLP1, HS6ST1, KIFC2, ARHGAP35, DUSP9, PIK3R2, SCAF1, FMNL2, AGAP3, AQP3, PERP, OBSL1, CLSTN3, CEND1, PRRC2B, SLC6A8, WNK2, ARHGAP33, LRP5, TTBK1, ARFGAP1, SYN1, STX1B,
SEMA3F, PACS2, CLUH, AHSG, PKP4, SGSM2, SEPTIN5, MAP3K10, PI4KA, NSMF, ATP1A3, LGI3, EVPL, PEG3, MOBP, EPS8L2, CSPG5, ARNT2, SLC25A23, ACAP3, DLG4, LRTM2, SNPH, SPTBN2, CBARP
